# acetyl-CoA carboxylase activity

Organism: Bos taurus
Source: Gene Ontology annotations
Aspect: molecular function
Evidence codes: IBA biological aspect of ancestor; IEA electronic annotation; ISS sequence or structural similarity

Catalysis of the reaction: ATP + acetyl-CoA + HCO3- = ADP + phosphate + malonyl-CoA.

Genes annotated directly (2):
- ACACA (acetyl-CoA carboxylase alpha): enables, IEA; ISS; IBA
- ACACB (acetyl-CoA carboxylase beta): enables, IEA

Identifier: GO:0003989
Parent terms: is a CoA carboxylase activity
